# cfa-miR-8839

Organism: Canis lupus familiaris
Source: miRDB v6.0
Method: targets predicted by MirTarget, scored from 50 to 100; a score above 80 is most likely real

Predicted targets, score 80 to 90 (30):
ACTR1A, CALU, CIP2A, COX19, CREG2, CYCS, EBPL, EIF4A2, FBXW11, FILIP1, FOXO4, GAP43, ICA1, MAB21L2, NLN, PDGFRA, RAPGEF2, RASA3, RELCH, RTN4RL1, STARD3, SYNPO2, TBL1XR1, TMEM182, TMEM278,
TNFRSF19, TRDMT1, WDFY3, WDR89, ZEB1

Predicted targets, score 90 to 100 (3):
PRUNE2, SNX16, DLAT

Transcript models since retired from RefSeq, score 80 or more (59):
XM_003432258 XM_003638957 XM_005615833 XM_005617469 XM_005618875 XM_005618898 XM_005618899 XM_005620305 XM_005620337 XM_005626169 XM_005627538 XM_005628414 XM_005629385 XM_005629387 XM_005634137 XM_005638180 XM_005638181 XM_005639321 XM_005639941 XM_014106468 XM_014106525 XM_014107437 XM_014108745 XM_014109308 XM_014109540
XM_014110218 XM_014110219 XM_014110220 XM_014110380 XM_014110382 XM_014111792 XM_014112695 XM_014112696 XM_014112697 XM_014112820 XM_014112821 XM_014112822 XM_014112823 XM_014113011 XM_014113012 XM_014115961 XM_014116169 XM_014116170 XM_014116602 XM_014119113 XM_014119114 XM_014119115 XM_014119145 XM_014119393 XM_014119394
XM_014119395 XM_014119396 XM_014119397 XM_014119400 XM_014121984 XM_014121985 XM_534452 XM_535463 XM_545293
